autosomal recessive hypophosphatemic rickets
Mus musculus, Rat Genome Database disease ontology annotations

A rickets that has material basis in autosomal recessive inheritance mutation in the DMP1 gene and is characterized by hypophosphatemia, rickets and/or osteomalacia and slow growth.

Identifier: DOID:0050949
Synonyms: DMP1-RELATED CONDITION; recessive hypophosphatemic rickets
Parent terms: is a autosomal recessive disease; is a Familial Hypophosphatemic Rickets
Child terms with annotated genes: Hypophosphatemic Rickets, Autosomal Recessive, 2 (1); Hypophosphatemic Rickets, Autosomal Recessive, 1 (1)
Evidence codes: IAGP association of genotype and phenotype

Genes annotated directly (1):
- Dmp1 (dentin matrix protein 1): IAGP from MouseDO

Further genes annotated to more specific terms (1):
Enpp1
